Organism: Homo sapiens
Source: Harmonizome dataset PFOCR Pathway Figure Associations 2024
Set type: pathway
Association: protein-pathway associations extracted from figures in published literature
Measurement: association by literature curation

Genes (8):
SKI, EGF, SMAD7, RHOA, NODAL, TNF, SMAD4, RHO

Gene set: PMC185249__F4
Signal transduction in the Transforming Growth Factor B(TGFB) family pathway is finely regulated at many levels (Pathway Figure Optical Character Recognition, )
Study: PMC185249
Link: https://pfocr.wikipathways.org/figures/PMC185249__F4.html
